GO term: SLIK (SAGA-like) complex
Species: Bos taurus
Database: Gene Ontology annotations
Description: A SAGA-type histone acetyltransferase complex that contains a smaller form of Spt7 (lacking the SPT8 binding region) than the fungal SAGA complex, and consequently lacks Spt8. The complex is involved in the yeast retrograde response pathway, which is important for gene expression changes during mitochondrial dysfunction.
Identifier: GO:0046695
Synonyms: SAGA (alt) complex; SALSA complex; SLIK/SALSA complex
Parent terms: is a SAGA-type complex
Aspect: cellular component
Evidence codes: IEA electronic annotation

Genes annotated directly (2):
- TAF6 (TATA-box binding protein associated factor 6): part of, IEA
- TAF6L (TATA-box binding protein associated factor 6 like): part of, IEA
